mucopolysaccharidosis
Drosophila melanogaster, Alliance of Genome Resources disease annotations

A lysosomal storage disease that involves the accumulation of glycosaminoglycans in the tissues and their excretion in the urine.

Identifier: DOID:12798
Synonyms: mucopolysaccharidoses
Parent terms: is a carbohydrate metabolic disorder; is a mucinoses; is a lysosomal storage disease
Child terms with annotated genes: mucopolysaccharidosis II (1); mucopolysaccharidosis VI (4); mucopolysaccharidosis III (5); mucopolysaccharidosis I (1); mucopolysaccharidosis type VII (2); mucopolysaccharidosis IV (2)
Evidence codes: IEA electronic annotation

Associated genes (4):
- betaGlu (beta glucuronidase): marker via orthology, IEA based on Gusb (Rno)
- car (carnation): implicated via orthology, IEA based on VPS33A (Hsa)
- CG15117 (uncharacterized protein): marker via orthology, IEA based on Gusb (Rno)
- Naglu (N-acetyl-alpha-glucosaminidase): implicated via orthology, IEA based on K09E4.4 (Cel)

Further genes annotated to more specific terms (12):
CG18278, CG32191, CG7402, CG7408, Ect3, Gal, Hgsnat, Ids, Idua, Ppat-Dpck, Sgsh, stl
